Organism: Mus musculus
Source: TFLink, small- and large-scale evidence (part 5 of 5)

Targets, continued:
Sp140, Sp140l2, Sp2, Sp3, Sp4, Sp5, Sp6, Sp9, Spa17, Spaca4, Spaca6, Spaca9, Spag1, Spag16, Spag4, Spag5, Spag6, Spag7, Spag8, Spag9, Sparc, Sparcl1, Spart, Spast, Spata1,
Spata13, Spata17, Spata18, Spata2, Spata20, Spata24, Spata25, Spata2l, Spata3, Spata31, Spata31d1d, Spata31e2, Spata31f3, Spata32, Spata33, Spata4, Spata45, Spata6, Spata6l, Spata7, Spats1, Spats2, Spats2l, Spc24, Spc25,
Spcs1, Spcs2, Spcs3, Spdef, Spdl1, Spdya, Spdye4a, Spdye4b, Specc1, Specc1l, Speer1d, Speer1f, Spef1, Spef1l, Spef2, Speg, Spg11, Spg21, Spg7, Sphk1, Sphk2, Spi1, Spib, Spic, Spice1,
Spidr, Spin1, Spin4, Spindoc, Spink1, Spink10, Spink2, Spink6, Spint1, Spint2, Spint4, Spire1, Spire2, Spmap2, Spmap2l, Spmip2, Spmip7, Spn, Spns1, Spns2, Spns3, Spo11, Spocd1, Spock1, Spock2,
Spon1, Spon2, Spop, Spopl, Spout1, Spp1, Sppl2a, Sppl2b, Sppl2c, Sppl3, Spr, Spred1, Spred2, Spred3, Spring1, Sprr3, Sprtn, Spry1, Spry2, Spry4, Spryd3, Spryd4, Spryd7, Spsb1, Spsb2,
Spsb3, Spsb4, Spta1, Sptan1, Sptb, Sptbn1, Sptbn4, Sptlc1, Sptlc2, Sptssa, Spty2d1, Sqle, Sqor, Sqstm1, Sra1, Srbd1, Src, Srcap, Srcin1, Srd5a1, Srd5a3, Srebf1, Srebf2, Srek1ip1, Srf,
Srfbp1, Srgap1, Srgap2, Srgap3, Srgn, Sri, Srl, Srm, Srms, Srp14, Srp19, Srp68, Srp72, Srp9, Srpk1, Srpk2, Srpk3, Srpra, Srprb, Srr, Srrd, Srrm1, Srrm2, Srrm3, Srrm4,
Srrt, Srsf1, Srsf10, Srsf11, Srsf12, Srsf2, Srsf3, Srsf4, Srsf5, Srsf6, Srsf7, Srsf9, Srxn1, Ss18, Ss18l1, Ss18l2, Ssb, Ssbp1, Ssbp2, Ssbp3, Ssbp4, Ssc4d, Ssh1, Ssh2, Ssh3,
Ssmem1, Ssna1, Sspn, Sspo, Ssr1, Ssr2, Ssr3, Ssr4, Ssrp1, Sstr2, Sstr5, Ssu72, Ssx2ip, St13, St14, St18, St3gal2, St3gal3, St3gal4, St3gal5, St3gal6, St6gal1, St6gal2, St6galnac1, St6galnac2,
St6galnac3, St6galnac4, St6galnac5, St6galnac6, St7, St7l, St8sia1, St8sia3, St8sia4, St8sia5, St8sia6, Stac2, Stag1, Stag2, Stag3, Stam, Stam2, Stambp, Stambpl1, Stap1, Stap2, Star, Stard10, Stard13, Stard3,
Stard3nl, Stard4, Stard5, Stard6, Stard7, Stard9, Stat3, Stat5a, Stat5b, Stat6, Stau1, Stau2, Stbd1, Stc1, Stc2, Steap1, Steap2, Steap3, Steap4, Stfa1, Stfa2l1, Stfa3, Stil, Stim1, Stim2,
Stimate, Sting1, Stip1, Stk10, Stk11, Stk11ip, Stk16, Stk17b, Stk24, Stk25, Stk26, Stk3, Stk31, Stk32b, Stk32c, Stk33, Stk35, Stk36, Stk38, Stk38l, Stk39, Stk4, Stk40, Stkld1, Stmn1,
Stmn2, Stn1, Stom, Stoml1, Stoml2, Ston1, Ston2, Stox1, Stox2, Stpg1, Stpg2, Stpg3, Stpg4, Stra8, Strada, Stradb, Strap, Strbp, Strip1, Strip2, Strn3, Strn4, Stt3a, Stt3b, Stub1,
Stum, Stx11, Stx12, Stx16, Stx17, Stx18, Stx1a, Stx1b, Stx2, Stx3, Stx4a, Stx5a, Stx6, Stx7, Stx8, Stxbp1, Stxbp2, Stxbp3, Stxbp4, Stxbp5, Stxbp5l, Styk1, Styx, Styxl1, Sub1,
Sucla2, Suclg1, Suclg2, Sucnr1, Suco, Suds3, Sufu, Sugct, Sugp1, Sugp2, Sugt1, Sulf1, Sulf2, Sult1a1, Sult1d1, Sult2b1, Sult4a1, Sult5a1, Sult6b1, Sumf1, Sumf2, Sumo1, Sumo2, Sumo3, Sun1,
Sun2, Suox, Supt16, Supt20, Supt3, Supt4a, Supt5, Supt6, Supt7l, Supv3l1, Surf1, Surf2, Surf4, Surf6, Susd1, Susd2, Susd3, Susd4, Susd6, Suv39h1, Suv39h2, Suz12, Sv2a, Sv2b, Svbp,
Svil, Svip, Svop, Svopl, Swap70, Swi5, Swsap1, Swt1, Syap1, Sybu, Syce2, Syce3, Sycp2, Sycp2l, Syde2, Syf2, Syk, Sympk, Syn1, Syn2, Syn3, Syna, Sync, Syncrip, Syndig1l,
Syne1, Syne2, Syne3, Syne4, Syngap1, Syngr1, Syngr2, Syngr3, Syngr4, Synj1, Synj2, Synj2bp, Synm, Synpo, Synpo2, Synpr, Synrg, Syp, Sypl1, Sypl2, Sys1, Syt1, Syt10, Syt11, Syt12,
Syt13, Syt14, Syt17, Syt2, Syt3, Syt4, Syt5, Syt6, Syt7, Syt8, Syt9, Sytl1, Syvn1, Szrd1, Szt2, Taar2, Tab1, Tab2, Tab3, Tac4, Tacc1, Tacc2, Tacc3, Taco1, Tada1,
Tada2a, Tada2b, Tada3, Taf1, Taf10, Taf11, Taf12, Taf13, Taf15, Taf1a, Taf1b, Taf1c, Taf1d, Taf3, Taf4, Taf4b, Taf5, Taf5l, Taf6, Taf6l, Taf7, Taf8, Taf9, Taf9b, Tafa2,
Tafa3, Tagap, Tagap1, Tagln, Tagln2, Tagln3, Tal1, Tal2, Taldo1, Tamalin, Tamm41, Tanc1, Tanc2, Tango2, Tango6, Tank, Taok1, Taok2, Taok3, Tap1, Tap2, Tapbp, Tapbpl, Tapt1, Tarbp1,
Tarbp2, Tardbp, Tarm1, Tars1, Tars2, Tars3, Tas1r1, Tas1r3, Tas2r103, Tas2r41, Tasl2, Tasor, Tasor2, Tasp1, Tatdn1, Tatdn2, Tatdn3, Tax1bp1, Tax1bp3, Taz, Tbata, Tbc1d1, Tbc1d10a, Tbc1d10b, Tbc1d10c,
Tbc1d12, Tbc1d13, Tbc1d14, Tbc1d15, Tbc1d16, Tbc1d17, Tbc1d19, Tbc1d2, Tbc1d20, Tbc1d22a, Tbc1d22b, Tbc1d23, Tbc1d24, Tbc1d25, Tbc1d2b, Tbc1d30, Tbc1d31, Tbc1d32, Tbc1d4, Tbc1d5, Tbc1d7, Tbc1d8, Tbc1d8b, Tbc1d9, Tbc1d9b,
Tbca, Tbcb, Tbcc, Tbccd1, Tbcd, Tbce, Tbcel, Tbck, Tbk1, Tbkbp1, Tbl1x, Tbl1xr1, Tbl2, Tbl3, Tbp, Tbpl1, Tbr1, Tbrg1, Tbrg4, Tbx15, Tbx18, Tbx19, Tbx2, Tbx21, Tbx3,
Tbx6, Tbxa2r, Tbxas1, Tc2n, Tcaf1, Tcaf2, Tcaim, Tcam1, Tcea1, Tcea2, Tcea3, Tceal8, Tceal9, Tceanc, Tceanc2, Tcerg1, Tcerg1l, Tcf12, Tcf15, Tcf19, Tcf24, Tcf25, Tcf3, Tcf4, Tcf7,
Tcf7l2, Tcfl5, Tchp, Tcirg1, Tcl1b2, Tcn2, Tcof1, Tcp1, Tcp11, Tcp11l1, Tcp11l2, Tcstv6a, Tcta, Tcte2, Tctn1, Tctn3, Tdg, Tdh, Tdo2, Tdp1, Tdp2, Tdrd1, Tdrd12, Tdrd3, Tdrd5,
Tdrd7, Tdrd9, Tdrkh, Tdrp, Tead2, Tead3, Tec, Tecpr1, Tecpr2, Tecr, Tedc1, Tedc2, Teddm2, Tef, Tefm, Tek, Tekt1, Tekt3, Tekt5, Telo2, Ten1, Tenm1, Tenm3, Tenm4, Tent2,
Tent4a, Tent4b, Tent5a, Tent5b, Tent5c, Tent5d, Tep1, Tepsin, Terb1, Terf1, Terf2, Terf2ip, Tert, Tes, Tesc, Tesk1, Tesk2, Tesmin, Tespa1, Tet1, Tet2, Tet3, Tex10, Tex14, Tex15,
Tex19.1, Tex2, Tex22, Tex24, Tex26, Tex261, Tex264, Tex29, Tex30, Tex46, Tex48, Tex52, Tex9, Tfam, Tfap2c, Tfap2d, Tfap2e, Tfap4, Tfb1m, Tfb2m, Tfcp2, Tfcp2l1, Tfdp1, Tfdp2, Tfe3,
Tfeb, Tfec, Tff1, Tfg, Tfip11, Tfpi, Tfpt, Tfr2, Tfrc, Tg, Tgds, Tgfa, Tgfb1, Tgfb1i1, Tgfb2, Tgfb3, Tgfbi, Tgfbr1, Tgfbr2, Tgfbr3, Tgfbr3l, Tgfbrap1, Tgif1, Tgif2, Tgm1,
Tgm2, Tgm3, Tgoln1, Tgs1, Tgtp1, Tgtp2, Tha1, Thada, Thap1, Thap11, Thap12, Thap2, Thap3, Thap4, Thap7, Thbd, Thbs1, Thbs3, Thbs4, Them4, Them5, Them6, Themis, Themis2, Thg1l,
Thnsl1, Thoc1, Thoc2, Thoc2l, Thoc3, Thoc6, Thoc7, Thop1, Thpo, Thra, Thrap3, Thrb, Thrsp, Thsd1, Thsd4, Thsd7a, Thsd7b, Thtpa, Thumpd1, Thumpd2, Thumpd3, Thyn1, Tia1, Tial1, Tiam1,
Tiam2, Ticam1, Ticam2, Ticrr, Tifa, Tifab, Tigar, Tigd2, Tigd3, Tigd5, Tigit, Timcc, Timd2, Timd5, Timeless, Timm10, Timm10b, Timm13, Timm17a, Timm17b, Timm21, Timm22, Timm23, Timm29, Timm44,
Timm50, Timm8a1, Timm8b, Timm9, Timmdc1, Timp1, Timp2, Timp3, Timp4, Tinagl1, Tinf2, Tiparp, Tipin, Tiprl, Tirap, Tjap1, Tjp1, Tjp2, Tjp3, Tk1, Tk2, Tkt, Tlcd1, Tlcd2, Tlcd3a,
Tlcd4, Tle1, Tle2, Tle3, Tle4, Tle5, Tle6, Tlk1, Tlk2, Tll2, Tln1, Tln2, Tlnrd1, Tlr1, Tlr12, Tlr2, Tlr3, Tlr4, Tlr5, Tlr6, Tlr7, Tlr9, Tlx2, Tlx3, Tm2d1,
Tm2d2, Tm2d3, Tm4sf5, Tm6sf1, Tm6sf2, Tm7sf2, Tm7sf3, Tm9sf1, Tm9sf2, Tm9sf3, Tm9sf4, Tma16, Tma7, Tmbim1, Tmbim4, Tmbim6, Tmc2, Tmc3, Tmc4, Tmc5, Tmc6, Tmc7, Tmc8, Tmcc1, Tmcc2,
Tmcc3, Tmco1, Tmco4, Tmco6, Tmed1, Tmed10, Tmed2, Tmed3, Tmed4, Tmed5, Tmed6, Tmed7, Tmed8, Tmed9, Tmeff1, Tmeff2, Tmem100, Tmem101, Tmem102, Tmem106a, Tmem106b, Tmem106c, Tmem107, Tmem108, Tmem109,
Tmem11, Tmem114, Tmem115, Tmem116, Tmem117, Tmem119, Tmem120a, Tmem120b, Tmem121, Tmem121b, Tmem123, Tmem125, Tmem126a, Tmem126b, Tmem127, Tmem128, Tmem129, Tmem130, Tmem131, Tmem131l, Tmem132a, Tmem132b, Tmem132d, Tmem132e, Tmem135,
Tmem138, Tmem140, Tmem141, Tmem143, Tmem144, Tmem145, Tmem147, Tmem14a, Tmem14c, Tmem150a, Tmem150c, Tmem151a, Tmem154, Tmem156, Tmem158, Tmem160, Tmem161a, Tmem161b, Tmem163, Tmem164, Tmem165, Tmem167, Tmem167b, Tmem168, Tmem169,
Tmem17, Tmem170, Tmem170b, Tmem171, Tmem175, Tmem176a, Tmem176b, Tmem177, Tmem179, Tmem179b, Tmem18, Tmem183a, Tmem184b, Tmem184c, Tmem185a, Tmem185b, Tmem186, Tmem19, Tmem191, Tmem192, Tmem198, Tmem198b, Tmem200a, Tmem200b, Tmem200c,
Tmem201, Tmem203, Tmem204, Tmem205, Tmem208, Tmem209, Tmem214, Tmem215, Tmem216, Tmem217, Tmem218, Tmem219, Tmem220, Tmem221, Tmem222, Tmem223, Tmem229b, Tmem230, Tmem231, Tmem232, Tmem234, Tmem237, Tmem240, Tmem242, Tmem243,
Tmem245, Tmem247, Tmem248, Tmem25, Tmem252, Tmem253, Tmem256, Tmem258, Tmem259, Tmem26, Tmem260, Tmem263, Tmem265, Tmem266, Tmem267, Tmem268, Tmem269, Tmem270, Tmem271rt, Tmem273, Tmem278, Tmem33, Tmem35b, Tmem37, Tmem38a,
Tmem38b, Tmem39a, Tmem39b, Tmem40, Tmem41a, Tmem41b, Tmem42, Tmem43, Tmem44, Tmem45a, Tmem45b, Tmem47, Tmem50a, Tmem50b, Tmem51, Tmem52, Tmem53, Tmem54, Tmem59, Tmem60, Tmem62, Tmem63a, Tmem63b, Tmem63c, Tmem64,
Tmem65, Tmem67, Tmem68, Tmem69, Tmem70, Tmem71, Tmem74, Tmem74b, Tmem79, Tmem80, Tmem81, Tmem82, Tmem86a, Tmem86b, Tmem87a, Tmem87b, Tmem88, Tmem8b, Tmem9, Tmem91, Tmem94, Tmem97, Tmem9b, Tmf1, Tmie,
Tmod1, Tmod2, Tmod3, Tmod4, Tmpo, Tmppe, Tmprss11b, Tmprss12, Tmprss13, Tmprss3, Tmprss5, Tmprss7, Tmsb10, Tmsb15b1, Tmsb15l, Tmsb4x, Tmt1a, Tmt1b, Tmtc1, Tmtc2, Tmtc3, Tmtc4, Tmub1, Tmub2, Tmx1,
Tmx2, Tmx3, Tmx4, Tnf, Tnfaip1, Tnfaip2, Tnfaip3, Tnfaip6, Tnfaip8, Tnfaip8l1, Tnfaip8l2, Tnfrsf11a, Tnfrsf11b, Tnfrsf12a, Tnfrsf13b, Tnfrsf13c, Tnfrsf14, Tnfrsf17, Tnfrsf18, Tnfrsf19, Tnfrsf1a, Tnfrsf1b, Tnfrsf21, Tnfrsf22, Tnfrsf23,
Tnfrsf25, Tnfrsf26, Tnfrsf8, Tnfrsf9, Tnfsf10, Tnfsf11, Tnfsf13, Tnfsf13b, Tnfsf14, Tnfsf4, Tnfsf8, Tnfsf9, Tnik, Tnip1, Tnip2, Tnip3, Tnk1, Tnk2, Tnks, Tnks2, Tnni1, Tnni2, Tnni3, Tnnt1, Tnnt3,
Tnpo1, Tnpo2, Tnpo3, Tnr, Tnrc18, Tnrc6a, Tnrc6b, Tnrc6c, Tns1, Tns2, Tns3, Tob1, Tob2, Toe1, Togaram1, Togaram2, Tollip, Tom1, Tom1l1, Tom1l2, Tomm20, Tomm20l, Tomm22, Tomm34, Tomm40,
Tomm40l, Tomm5, Tomm6, Tomm7, Tomm70a, Tomt, Top1, Top1mt, Top2a, Top2b, Top3a, Top3b, Top6bl, Topaz1, Topbp1, Topors, Tor1a, Tor1aip1, Tor1aip2, Tor1b, Tor2a, Tor3a, Tor4a, Tox, Tox2,
Tox3, Tox4, Tpbg, Tpbgl, Tpcn1, Tpcn2, Tpd52, Tpd52l1, Tpd52l2, Tpgs1, Tpgs2, Tph1, Tph2, Tpi1, Tpk1, Tpm1, Tpm2, Tpm3, Tpm4, Tpmt, Tpp1, Tpp2, Tppp, Tppp3, Tpr,
Tpra1, Tprg1l, Tprkb, Tprn, Tpst1, Tpst2, Tpt1, Tpx2, Tra2a, Tra2b, Trabd, Trabd2b, Tradd, Traf1, Traf2, Traf3, Traf3ip2, Traf3ip3, Traf4, Traf5, Traf6, Traf7, Trafd1, Traip, Traj22,
Traj28, Traj29, Traj41, Traj42, Traj48, Traj49, Traj52, Trak1, Trak2, Tram1, Tram1l1, Tram2, Trap1, Trappc1, Trappc10, Trappc11, Trappc12, Trappc13, Trappc14, Trappc2, Trappc2b, Trappc2l, Trappc3, Trappc3l, Trappc4,
Trappc5, Trappc6a, Trappc6b, Trappc8, Trappc9, Trav10d, Trav10n, Trav12-1, Trav12-2, Trav12-3, Trav16, Trav16d-dv11, Trav17, Trav18, Trav19, Trav23, Trav3-1, Trav3-3, Trav3-4, Trav4-4-dv10, Trav4n-4, Trav5-1, Trav5-4, Trav6-1, Trav6-2,
Trav6-3, Trav6-4, Trav6-7-dv9, Trav6d-3, Trav6d-4, Trav6n-6, Trav7-1, Trav7-3, Trav7-4, Trav7-5, Trav7d-4, Trav7n-4, Trav8d-2, Trav8n-2, Trav9-1, Trav9-2, Trav9-4, Trav9d-1, Trbv1, Trbv12-1, Trbv12-2, Trbv2, Trbv20, Trbv23, Trbv3,
Trdc, Trdmt1, Trdv1, Trdv4, Trem1, Trem3, Treml2, Treml4, Treml6, Trex1, Trex2, Trf, Trgv3, Trgv7, Trh, Triap1, Trib1, Trib2, Trib3, Trim11, Trim12a, Trim12c, Trim13, Trim14, Trim16,
Trim17, Trim2, Trim21, Trim23, Trim24, Trim25, Trim26, Trim27, Trim28, Trim3, Trim30a, Trim30b, Trim30d, Trim32, Trim34a, Trim34b, Trim35, Trim36, Trim37, Trim39, Trim40, Trim41, Trim44, Trim45, Trim46,
Trim47, Trim5, Trim56, Trim58, Trim59, Trim6, Trim62, Trim65, Trim66, Trim67, Trim68, Trim69, Trim7, Trim71, Trim72, Trim8, Trim80, Trio, Triobp, Trip10, Trip11, Trip12, Trip13, Trip4, Trip6,
Triqk, Trir, Trit1, Trmo, Trmt1, Trmt10a, Trmt10b, Trmt10c, Trmt11, Trmt112, Trmt13, Trmt1l, Trmt2a, Trmt2b, Trmt44, Trmt5, Trmt6, Trmt61a, Trmu, Trnau1ap, Trnt1, Tro, Troap, Trp53, Trp53bp1,
Trp53bp2, Trp53i11, Trp53i13, Trp53inp1, Trp53inp2, Trp53rka, Trp53rkb, Trp73, Trpa1, Trpc1, Trpc3, Trpc4, Trpc4ap, Trpc6, Trpc7, Trpm1, Trpm2, Trpm3, Trpm4, Trpm5, Trpm7, Trpm8, Trps1, Trpt1, Trpv1,
Trpv2, Trpv4, Trpv5, Trrap, Trub1, Trub2, Tsacc, Tsc1, Tsc2, Tsc22d1, Tsc22d2, Tsc22d3, Tsc22d4, Tsen15, Tsen2, Tsen34, Tsen54, Tsfm, Tsg101, Tsga10, Tsga10ip, Tsga13, Tshr, Tshz1, Tshz2,
Tsks, Tsku, Tslp, Tsn, Tsnax, Tsnaxip1, Tspan1, Tspan11, Tspan12, Tspan13, Tspan14, Tspan15, Tspan17, Tspan2, Tspan3, Tspan31, Tspan32, Tspan33, Tspan4, Tspan5, Tspan6, Tspan7, Tspan9, Tspear, Tspo,
Tspoap1, Tspyl1, Tspyl2, Tspyl3, Tspyl4, Tsr1, Tsr2, Tsr3, Tssc4, Tssk3, Tssk6, Tst, Tstd1, Tstd2, Tstd3, Ttbk2, Ttc1, Ttc12, Ttc13, Ttc14, Ttc16, Ttc17, Ttc19, Ttc21a, Ttc21b,
Ttc23, Ttc24, Ttc27, Ttc28, Ttc29, Ttc3, Ttc32, Ttc33, Ttc34, Ttc36, Ttc38, Ttc39a, Ttc39b, Ttc39c, Ttc39d, Ttc4, Ttc41, Ttc5, Ttc7, Ttc7b, Ttc8, Ttc9b, Ttc9c, Ttf1, Ttf2,
Tti1, Tti2, Ttk, Ttl, Ttll1, Ttll10, Ttll11, Ttll12, Ttll13, Ttll2, Ttll3, Ttll4, Ttll5, Ttll6, Ttll7, Ttll8, Ttll9, Ttn, Ttpa, Ttpal, Ttyh1, Ttyh2, Ttyh3, Tub, Tuba1a,
Tuba1b, Tuba1c, Tuba4a, Tubb2a, Tubb2b, Tubb3, Tubb4b, Tubb5, Tubb6, Tubd1, Tube1, Tubg1, Tubg2, Tubgcp2, Tubgcp3, Tubgcp4, Tubgcp5, Tubgcp6, Tufm, Tuft1, Tulp1, Tulp2, Tulp3, Tulp4, Tusc1,
Tusc2, Tusc3, Tut1, Tut4, Tut7, Tvp23a, Tvp23b, Twf1, Twf2, Twist1, Twnk, Twsg1, Txk, Txlna, Txlnb, Txlng, Txn1, Txn2, Txndc11, Txndc12, Txndc15, Txndc16, Txndc17, Txndc5, Txndc9,
Txnip, Txnl1, Txnl4a, Txnl4b, Txnrd1, Txnrd2, Txnrd3, Tyk2, Tyms, Tyro3, Tyrobp, Tysnd1, Tyw1, Tyw2, Tyw3, Tyw5, Tzmp1, U2af1, U2af1l4, U2af2, U2surp, U90926, Uaca, Uap1, Uap1l1,
Uba1, Uba2, Uba3, Uba5, Uba52, Uba6, Uba7, Ubac1, Ubac2, Ubald1, Ubald2, Ubap1, Ubap2, Ubap2l, Ubash3a, Ubash3b, Ubb, Ubc, Ube2a, Ube2b, Ube2c, Ube2d1, Ube2d2a, Ube2d3, Ube2e1,
Ube2e2, Ube2e3, Ube2f, Ube2fb, Ube2g1, Ube2g2, Ube2h, Ube2i, Ube2j1, Ube2j2, Ube2k, Ube2l3, Ube2l6, Ube2m, Ube2n, Ube2o, Ube2q1, Ube2q2, Ube2ql1, Ube2r2, Ube2s, Ube2t, Ube2v1, Ube2v2, Ube2w,
Ube2z, Ube3a, Ube3b, Ube3c, Ube3d, Ube4a, Ube4b, Ubfd1, Ubiad1, Ubl3, Ubl4a, Ubl5, Ubl7, Ublcp1, Ubn1, Ubn2, Ubox5, Ubp1, Ubqln1, Ubqln2, Ubqln4, Ubr1, Ubr2, Ubr3, Ubr4,
Ubr5, Ubr7, Ubtd1, Ubtd2, Ubxn1, Ubxn10, Ubxn11, Ubxn2a, Ubxn2b, Ubxn4, Ubxn6, Ubxn7, Ubxn8, Uchl1, Uchl3, Uchl5, Uck1, Uck2, Uckl1, Ucn, Ucp1, Ucp2, Uevld, Ufc1, Ufd1,
Ufl1, Ufm1, Ufsp1, Ufsp2, Ugcg, Ugdh, Uggt1, Uggt2, Ugp2, Ugt1a1, Ugt1a6a, Ugt1a6b, Ugt3a1, Uhmk1, Uhrf1, Uhrf2, Uimc1, Ulbp1, Ulk1, Ulk2, Ulk3, Ulk4, Umad1, Umps, Unc119,
Unc119b, Unc13a, Unc13b, Unc13c, Unc13d, Unc45a, Unc45b, Unc50, Unc5a, Unc5b, Unc5cl, Unc5d, Unc79, Unc80, Unc93b1, Ung, Unk, Unkl, Uox, Upb1, Upf1, Upf2, Upf3a, Upf3b, Upk1a,
Upk1b, Upk2, Upk3bl, Upp1, Upp2, Uprt, Uqcc1, Uqcc2, Uqcc3, Uqcc4, Uqcc5, Uqcc6, Uqcr10, Uqcr11, Uqcrb, Uqcrc1, Uqcrc2, Uqcrfs1, Uqcrh, Uqcrq, Urah, Urb1, Urb2, Urgcp, Uri1,
Urm1, Urod, Uros, Usb1, Use1, Usf1, Usf2, Usf3, Ush1c, Ush1g, Ushbp1, Uso1, Usp1, Usp10, Usp11, Usp12, Usp13, Usp14, Usp15, Usp16, Usp18, Usp19, Usp2, Usp20, Usp21,
Usp22, Usp24, Usp25, Usp27x, Usp28, Usp29, Usp3, Usp30, Usp31, Usp32, Usp33, Usp34, Usp35, Usp36, Usp37, Usp38, Usp39, Usp4, Usp40, Usp42, Usp43, Usp44, Usp45, Usp46, Usp47,
Usp48, Usp49, Usp5, Usp53, Usp54, Usp6nl, Usp8, Usp9x, Uspl1, Ust, Utf1, Utp11, Utp14a, Utp14b, Utp15, Utp18, Utp20, Utp23, Utp25, Utp3, Utp4, Utp6, Uty, Uvrag, Uvssa,
Uxs1, Uxt, Vac14, Vamp1, Vamp2, Vamp3, Vamp4, Vamp5, Vamp8, Vangl1, Vangl2, Vapa, Vapb, Vars1, Vars2, Vash1, Vash2, Vasn, Vasp, Vat1, Vat1l, Vav1, Vav2, Vav3, Vax1,
Vax2, Vbp1, Vcam1, Vcan, Vcf1, Vcf2, Vcl, Vcp, Vcpip1, Vcpkmt, Vdac1, Vdac2, Vdac3, Vdr, Vegfa, Vegfb, Vegfc, Vegfd, Vezf1, Vezt, Vgf, Vgll2, Vgll3, Vgll4, Vhl,
Vil1, Vill, Vim, Vip, Vipas39, Vipr1, Vipr2, Virma, Vkorc1, Vkorc1l1, Vldlr, Vma12, Vma21, Vma22, Vmac, Vmn1r217, Vmn1r230, Vmn1r4, Vmn1r55, Vmn1r77, Vmn1r88, Vmn2r85, Vmp1, Vopp1, Vpreb1a,
Vps11, Vps13a, Vps13b, Vps13c, Vps13d, Vps16, Vps18, Vps25, Vps26a, Vps26b, Vps26c, Vps28, Vps29, Vps33a, Vps33b, Vps35, Vps35l, Vps36, Vps37a, Vps37b, Vps37c, Vps37d, Vps39, Vps41, Vps45,
Vps4a, Vps4b, Vps50, Vps51, Vps52, Vps53, Vps54, Vps72, Vps8, Vps9d1, Vrk1, Vrk2, Vrk3, Vrtn, Vsig10, Vsir, Vsnl1, Vstm2a, Vstm2b, Vstm2l, Vstm4, Vstm5, Vta1, Vti1a, Vti1b,
Vwa1, Vwa3a, Vwa3b, Vwa5a, Vwa5b2, Vwa7, Vwa8, Vwc2, Vwc2l, Vwf, Wac, Wapl, Wars1, Wars2, Was, Wasf1, Wasf2, Washc1, Washc2, Washc3, Washc4, Washc5, Wasl, Wbp1, Wbp11,
Wbp1l, Wbp2, Wbp4, Wdcp, Wdfy1, Wdfy2, Wdfy3, Wdfy4, Wdhd1, Wdpcp, Wdr1, Wdr11, Wdr12, Wdr17, Wdr18, Wdr19, Wdr24, Wdr25, Wdr26, Wdr3, Wdr31, Wdr33, Wdr35, Wdr36, Wdr37,
Wdr38, Wdr4, Wdr41, Wdr43, Wdr44, Wdr45, Wdr45b, Wdr46, Wdr47, Wdr48, Wdr5, Wdr53, Wdr54, Wdr55, Wdr59, Wdr5b, Wdr6, Wdr62, Wdr64, Wdr7, Wdr70, Wdr73, Wdr74, Wdr75, Wdr76,
Wdr77, Wdr81, Wdr82, Wdr83, Wdr83os, Wdr89, Wdr90, Wdr91, Wdr93, Wdsub1, Wdtc1, Wee1, Wee2, Wfdc10, Wfdc17, Wfdc21, Wfdc3, Wfikkn1, Wfikkn2, Wfs1, Whamm, Whr1, Whrn, Wif1, Wipf1,
Wipf2, Wipf3, Wipi1, Wipi2, Wiz, Wls, Wnk1, Wnk2, Wnk4, Wnt1, Wnt10a, Wnt10b, Wnt11, Wnt16, Wnt2, Wnt3a, Wnt4, Wnt5b, Wnt6, Wnt7a, Wnt8a, Wnt9b, Wrap53, Wrap73, Wrn,
Wrnip1, Wsb1, Wsb2, Wscd1, Wscd2, Wtap, Wtip, Wwc1, Wwc2, Wwox, Wwp1, Wwp2, Wwtr1, Xab2, Xaf1, Xbp1, Xcr1, Xdh, Xiap, Xirp1, Xk, Xkr4, Xkr5, Xkr6, Xkr8,
Xkrx, Xndc1, Xntrpc, Xpa, Xpc, Xpnpep1, Xpnpep2, Xpnpep3, Xpo1, Xpo4, Xpo5, Xpo6, Xpo7, Xpot, Xpr1, Xrcc1, Xrcc2, Xrcc3, Xrcc4, Xrcc5, Xrcc6, Xrn1, Xrn2, Xrra1, Xtbd1,
Xxylt1, Xylb, Xylt1, Xylt2, Yae1d1, Yaf2, Yap1, Yars1, Yars2, Ybx1, Ybx2, Ybx3, Ydjc, Yeats2, Yeats4, Yes1, Yif1a, Yif1b, Yipf1, Yipf2, Yipf3, Yipf4, Yipf5, Yipf6, Yjefn3,
Yju2, Yju2b, Ykt6, Ylpm1, Yme1l1, Yod1, Ypel1, Ypel2, Ypel3, Ypel5, Yrdc, Ythdc1, Ythdf1, Ythdf2, Ythdf3, Ywhab, Ywhae, Ywhag, Ywhah, Ywhaq, Ywhaz, Yy1, Yy2, Zap70, Zbbx,
Zbed3, Zbed4, Zbed6, Zbp1, Zbtb1, Zbtb10, Zbtb11, Zbtb12, Zbtb14, Zbtb16, Zbtb17, Zbtb18, Zbtb2, Zbtb20, Zbtb21, Zbtb22, Zbtb24, Zbtb25, Zbtb26, Zbtb3, Zbtb32, Zbtb33, Zbtb34, Zbtb35, Zbtb37,
Zbtb38, Zbtb39, Zbtb4, Zbtb40, Zbtb41, Zbtb42, Zbtb43, Zbtb44, Zbtb45, Zbtb46, Zbtb47, Zbtb48, Zbtb49, Zbtb5, Zbtb6, Zbtb7a, Zbtb7b, Zbtb7c, Zbtb8a, Zbtb8b, Zbtb8os, Zbtb9, Zc2hc1a, Zc2hc1c, Zc3h10,
Zc3h11a, Zc3h12a, Zc3h12b, Zc3h12c, Zc3h12d, Zc3h13, Zc3h14, Zc3h15, Zc3h18, Zc3h3, Zc3h4, Zc3h6, Zc3h7a, Zc3h8, Zc3hav1, Zc3hav1l, Zc3hc1, Zc4h2, Zcchc10, Zcchc12, Zcchc14, Zcchc17, Zcchc18, Zcchc2, Zcchc24,
Zcchc3, Zcchc4, Zcchc7, Zcchc8, Zcchc9, Zcrb1, Zcwpw1, Zdbf2, Zdhhc1, Zdhhc12, Zdhhc13, Zdhhc14, Zdhhc15, Zdhhc16, Zdhhc17, Zdhhc18, Zdhhc2, Zdhhc20, Zdhhc21, Zdhhc23, Zdhhc24, Zdhhc3, Zdhhc4, Zdhhc5, Zdhhc6,
Zdhhc7, Zdhhc8, Zdhhc9, Zeb1, Zeb2, Zer1, Zfand1, Zfand2a, Zfand2b, Zfand3, Zfand4, Zfand5, Zfand6, Zfas1, Zfat, Zfc3h1, Zfhx2, Zfhx3, Zfhx4, Zfp1, Zfp1003, Zfp1004, Zfp1005, Zfp1006, Zfp1007,
Zfp1008, Zfp101, Zfp105, Zfp106, Zfp109, Zfp11, Zfp110, Zfp111, Zfp112, Zfp113, Zfp114, Zfp119a, Zfp119b, Zfp12, Zfp120, Zfp128, Zfp13, Zfp141, Zfp142, Zfp143, Zfp146, Zfp148, Zfp157, Zfp160, Zfp169,
Zfp174, Zfp180, Zfp182, Zfp184, Zfp185, Zfp189, Zfp2, Zfp202, Zfp207, Zfp212, Zfp213, Zfp217, Zfp219, Zfp229, Zfp235, Zfp236, Zfp239, Zfp24, Zfp248, Zfp251, Zfp26, Zfp260, Zfp263, Zfp266, Zfp267,
Zfp268, Zfp27, Zfp275, Zfp276, Zfp277, Zfp28, Zfp280b, Zfp280c, Zfp280d, Zfp281, Zfp282, Zfp286, Zfp287, Zfp292, Zfp296, Zfp3, Zfp30, Zfp300, Zfp316, Zfp318, Zfp319, Zfp322a, Zfp324, Zfp326, Zfp329,
Zfp334, Zfp335, Zfp341, Zfp345, Zfp346, Zfp35, Zfp354b, Zfp354c, Zfp358, Zfp36, Zfp362, Zfp365, Zfp367, Zfp369, Zfp36l1, Zfp36l2, Zfp37, Zfp382, Zfp383, Zfp384, Zfp385a, Zfp385c, Zfp386, Zfp39, Zfp395,
Zfp397, Zfp398, Zfp40, Zfp407, Zfp408, Zfp41, Zfp410, Zfp414, Zfp418, Zfp420, Zfp422, Zfp423, Zfp426, Zfp428, Zfp429, Zfp438, Zfp442, Zfp444, Zfp446, Zfp449, Zfp451, Zfp454, Zfp455, Zfp456, Zfp457,
Zfp458, Zfp459, Zfp46, Zfp462, Zfp467, Zfp472, Zfp473, Zfp488, Zfp493, Zfp503, Zfp507, Zfp51, Zfp511, Zfp512, Zfp512b, Zfp513, Zfp516, Zfp518a, Zfp518b, Zfp521, Zfp523, Zfp524, Zfp526, Zfp532, Zfp536,
Zfp54, Zfp553, Zfp558, Zfp560, Zfp563, Zfp566, Zfp568, Zfp57, Zfp574, Zfp575, Zfp579, Zfp58, Zfp580, Zfp583, Zfp592, Zfp593, Zfp595, Zfp597, Zfp598, Zfp599, Zfp60, Zfp600, Zfp605, Zfp606, Zfp607b,
Zfp608, Zfp609, Zfp61, Zfp612, Zfp617, Zfp619, Zfp62, Zfp622, Zfp623, Zfp628, Zfp629, Zfp637, Zfp638, Zfp639, Zfp64, Zfp644, Zfp646, Zfp65, Zfp652, Zfp653, Zfp655, Zfp658, Zfp661, Zfp663, Zfp664,
Zfp667, Zfp668, Zfp672, Zfp677, Zfp68, Zfp687, Zfp688, Zfp689, Zfp69, Zfp691, Zfp692, Zfp696, Zfp697, Zfp7, Zfp703, Zfp704, Zfp706, Zfp707, Zfp708, Zfp709, Zfp710, Zfp712, Zfp715, Zfp719, Zfp72,
Zfp729a, Zfp729b, Zfp738, Zfp74, Zfp740, Zfp746, Zfp747, Zfp747l1, Zfp748, Zfp758, Zfp759, Zfp760, Zfp763, Zfp764, Zfp764l1, Zfp768, Zfp770, Zfp771, Zfp777, Zfp784, Zfp786, Zfp787, Zfp788, Zfp790, Zfp791,
Zfp799, Zfp800, Zfp808, Zfp809, Zfp81, Zfp810, Zfp811, Zfp819, Zfp82, Zfp820, Zfp821, Zfp825, Zfp827, Zfp830, Zfp839, Zfp84, Zfp846, Zfp85, Zfp850, Zfp865, Zfp866, Zfp867, Zfp868, Zfp87, Zfp871,
Zfp872, Zfp874a, Zfp874b, Zfp879, Zfp882, Zfp9, Zfp90, Zfp91, Zfp92, Zfp93, Zfp930, Zfp932, Zfp933, Zfp935, Zfp937, Zfp938, Zfp94, Zfp940, Zfp942, Zfp943, Zfp944, Zfp945, Zfp946, Zfp947, Zfp948,
Zfp949, Zfp950, Zfp952, Zfp953, Zfp954, Zfp956, Zfp958, Zfp959, Zfp960, Zfp961, Zfp963, Zfp971, Zfp972, Zfp974, Zfp975, Zfp976, Zfp980, Zfp981, Zfp984, Zfp985, Zfp988, Zfp989, Zfp990, Zfp994, Zfp995,
Zfp998, Zfpl1, Zfpm1, Zfr, Zfr2, Zfx, Zfyve1, Zfyve16, Zfyve19, Zfyve21, Zfyve26, Zfyve27, Zfyve28, Zfyve9, Zglp1, Zgpat, Zgrf1, Zhx1, Zhx2, Zhx3, Zic1, Zic4, Zic5, Zik1, Zim1,
Zkscan1, Zkscan14, Zkscan16, Zkscan17, Zkscan2, Zkscan3, Zkscan4, Zkscan5, Zkscan6, Zkscan8, Zmat1, Zmat2, Zmat3, Zmat4, Zmat5, Zmiz1, Zmiz2, Zmpste24, Zmym1, Zmym2, Zmym3, Zmym4, Zmym5, Zmym6, Zmynd10,
Zmynd11, Zmynd12, Zmynd15, Zmynd19, Zmynd8, Znfx1, Zng1, Znhit1, Znhit2, Znhit3, Znhit6, Znrd2, Znrf1, Znrf2, Znrf3, Zp3, Zpbp, Zpbp2, Zpr1, Zranb1, Zranb2, Zranb3, Zrsr2, Zrsr2-ps1, Zscan10,
Zscan12, Zscan18, Zscan2, Zscan20, Zscan21, Zscan22, Zscan25, Zscan26, Zscan29, Zswim1, Zswim2, Zswim3, Zswim4, Zswim5, Zswim6, Zswim7, Zswim8, Zswim9, Zup1, Zw10, Zwilch, Zwint, Zxdc, Zyg11a, Zyg11b,
Zyx, Zzef1, Zzz3

Transcription factor: Isx (intestine specific homeobox)
